Organism: Rattus norvegicus
Source: Gene Ontology annotations
Aspect: biological process
Evidence codes: IBA biological aspect of ancestor; IDA direct assay; IEA electronic annotation; IEP expression pattern; IMP mutant phenotype; ISO sequence orthology; ISS sequence or structural similarity

Genes annotated directly (33):
- Aplp2 (amyloid beta precursor like protein 2): involved in, IEA
- App (amyloid beta precursor protein): acts upstream of or within, ISO | involved in, IEA
- Bnip3 (BCL2 interacting protein 3): involved in, IDA PMID:14972662
- Cdk5 (cyclin-dependent kinase 5): acts upstream of or within, ISO | involved in, IMP PMID:15592431; IBA; IEA
- Crh (corticotropin releasing hormone): involved in, IDA PMID:12941376
- Ctsb (cathepsin B): involved in, IMP PMID:19420257
- Diablo (diablo, IAP-binding mitochondrial protein): acts upstream of or within, ISO | involved in, IBA
- Diablol1 (diablo, IAP-binding mitochondrial protein like 1): acts upstream of or within, ISO | involved in, IBA
- Fam162a (family with sequence similarity 162, member A): involved in, IBA; ISO
- Gapdh (glyceraldehyde-3-phosphate dehydrogenase): involved in, IMP PMID:15951807
- Grik2 (glutamate ionotropic receptor kainate type subunit 2): involved in, IMP PMID:11152698
- Gzmb (granzyme B): involved in, IDA PMID:19895873
- H19 (H19 imprinted maternally expressed transcript): involved in, IMP PMID:35322553
- Hdac7 (histone deacetylase 7): involved in, IEP PMID:21118817
- Hmgb1 (high mobility group box 1): involved in, IMP PMID:19944723
- Hspa4 (heat shock protein family A (Hsp70) member 4): involved in, IMP PMID:17473852
- Hspa5 (heat shock protein family A (Hsp70) member 5): involved in, IEP PMID:9058202
- Htra2 (HtrA serine peptidase 2): involved in, IMP PMID:18662332
- LOC102553861 (granzyme-like protein 1-like): involved in, IDA PMID:19895873
- Lonrf2 (LON peptidase N-terminal domain and ring finger 2): acts upstream of or within, ISO | involved in, IBA
- Map3k5 (mitogen-activated protein kinase kinase kinase 5): involved in, IBA; ISO
- Max (MYC associated transcriptional regulator X): involved in, IEP PMID:14603520
- Mir29b-3 (microRNA mir-29b-3): involved in, IMP PMID:35322553
- Mir29b1 (microRNA 29b-1): involved in, IMP PMID:35322553
- Mir29b2 (microRNA 29b-2): involved in, IMP PMID:35322553
- Ngf (nerve growth factor): acts upstream of or within, ISO | involved in, ISO
- Prnp (prion protein): involved in, IMP PMID:34246750
- Ptges3 (prostaglandin E synthase 3): involved in, IMP PMID:19145491
- Scn2a (sodium voltage-gated channel alpha subunit 2): acts upstream of or within, ISS; ISO
- Siah1 (siah E3 ubiquitin protein ligase 1): involved in, IMP PMID:15951807
- Sirt1 (sirtuin 1): involved in, IMP PMID:24183892
- Tnfrsf21 (TNF receptor superfamily member 21): involved in, IBA; IEA; ISO
- Vegfa (vascular endothelial growth factor A): involved in, IMP PMID:17591953

Genes annotated directly: acts upstream of or within, ISO (47):
Oxr1, Gpx1, Ndufs4, Ndp, Col6a2, Tp53, Gmppa, Zfp212, Mir124-3, Kcnj8, Arsg, Bcl2l1, Col6a3, Casp3, Spg11, Aatk, Fas, Pigt, Xiap, Epg5, Minar2, Bok, Pou4f3, Apaf1, Rb1,
Mir124-1, Mir124-2, Psen1, Kcnq2, Col6a1, Polb, Usp53, Kcnq3, Mfsd8, Casp7, Tp63, Dipk1c, Ncstn, Atm, Bax, Elp6, Aifm1, Gba1, Lig4, Bcl2, Fmc1, Tgfb1

Genes annotated directly: involved in, ISO (12):
Atn1 Enpp1 Erbb3 Nae1 Ngfr Nlrp1a Npr2 Slc1a1 Trpc5 Tuba1a Vps54 Zfp110

Further genes annotated to more specific terms (10):
- Tmtc4 (transmembrane O-mannosyltransferase targeting cadherins 4)
- Daxx (death-domain associated protein)
- Akt2 (AKT serine/threonine kinase 2)
- Nr3c1 (nuclear receptor subfamily 3, group C, member 1)
- Camk2b (calcium/calmodulin-dependent protein kinase II beta)
- Adarb1 (adenosine deaminase, RNA-specific, B1)
- Atf2 (activating transcription factor 2)
- Fadd (Fas associated via death domain)
- Elk1 (ETS transcription factor ELK1)
- Parp2 (poly (ADP-ribose) polymerase 2)

GO term: neuron apoptotic process
Any apoptotic process in a neuron, the basic cellular unit of nervous tissue. Each neuron consists of a body, an axon, and dendrites. Their purpose is to receive, conduct, and transmit impulses in the nervous system.
Identifier: GO:0051402
Synonyms: apoptosis of neuronal cells; apoptosis of neurons; neuron programmed cell death by apoptosis; neuronal cell apoptosis; neuronal cell programmed cell death by apoptosis; programmed cell death of neuronal cells by apoptosis
Parent terms: is a apoptotic process
Child terms with annotated genes: neuron intrinsic apoptotic signaling pathway in response to oxidative stress (2); motor neuron apoptotic process (8); retinal rod cell apoptotic process (1); hippocampal neuron apoptotic process (4); outer hair cell apoptotic process (1)
